# mmu-miR-6906-3p

Organism: Mus musculus
Source: DIANA-TarBase v9

Targets supported by HITS-CLIP (1):
- Tmem33 (transmembrane protein 33)
